Organism: Mus musculus
Source: DIANA-TarBase v9

Targets supported by HITS-CLIP (2):
S100a10 Stim2

microRNA: mmu-miR-96-3p
